ADIPOR1 (Homo sapiens): relations recorded in curated interaction databases

ADIPOR1 interacts with APPL1 (IntAct/BioGRID/HPRD) [PMID 16622416, 23762377]; AQP3 (BioGRID) [PMID 33961781]; BSCL2 (BioGRID) [PMID 33961781]; DENND10 (IntAct/BioGRID) [PMID 28514442, 33961781]; DPH3 (IntAct/BioGRID) [PMID 21988832]; ELAVL1 (BioGRID) [PMID 19322201]; GINM1 (IntAct/BioGRID) [PMID 28514442]; GNAI2 (IntAct/BioGRID) [PMID 26186194, 28514442, 33961781]; GPR12 (BioGRID) [PMID 33961781]; HNF4A (BIND) [PMID 14988562]; KCNK18 (BioGRID) [PMID 33961781]; KRAS (BioGRID) [PMID 34079125]; MAGEA8 (BioGRID) [PMID 33961781]; MARCHF1 (BioGRID) [PMID 33961781]; MOV10 (BioGRID) [PMID 22658674]; MRAP2 (IntAct/BioGRID) [PMID 28514442]; MYC (IntAct/BioGRID) [PMID 21150319]; NAA20 (IntAct/BioGRID) [PMID 21988832]; NFKBIL1 (IntAct/BioGRID) [PMID 21988832]; NT5E (IntAct/BioGRID) [PMID 26186194, 28514442, 33961781]; OPRL1 (BioGRID) [PMID 33961781]; RAB2A (BioGRID) [PMID 34079125]; RAC1 (BioGRID) [PMID 31871319]; RAC3 (BioGRID) [PMID 31871319]; RHOA (BioGRID) [PMID 31871319].
ADIPOR1 interacts with RHOC (BioGRID) [PMID 31871319]; RHOQ (BioGRID) [PMID 31871319]; RHOU (BioGRID) [PMID 31871319]; RNF149 (BioGRID) [PMID 33961781]; RUSF1 (IntAct/BioGRID) [PMID 28514442, 33961781]; SLC18A1 (IntAct/BioGRID) [PMID 28514442]; SLC22A16 (IntAct/BioGRID) [PMID 28514442]; SLCO4C1 (BioGRID) [PMID 33961781]; SPPL2B (IntAct/BioGRID) [PMID 28514442, 33961781]; STK11 (IntAct/BioGRID) [PMID 25640309]; TACR1 (IntAct/BioGRID) [PMID 28514442, 33961781]; TACR3 (BioGRID) [PMID 33961781]; TBXA2R (IntAct/BioGRID) [PMID 32296183]; TCTN2 (IntAct/BioGRID) [PMID 26638075]; TLR4 (IntAct) [PMID 29190778]; TMEM17 (IntAct/BioGRID) [PMID 26638075]; TMEM171 (IntAct/BioGRID) [PMID 26186194, 28514442, 33961781]; TMEM231 (IntAct/BioGRID) [PMID 28514442]; TRIM25 (BioGRID) [PMID 29117863]; TSPAN10 (BioGRID) [PMID 33961781]; TSPAN15 (BioGRID) [PMID 33961781]; TSPAN3 (IntAct/BioGRID) [PMID 28514442]; WFS1 (IntAct/BioGRID) [PMID 28514442, 33961781].